Organism: Arabidopsis thaliana
Source: Gene Ontology annotations
Aspect: biological process
Evidence codes: IEA electronic annotation; IMP mutant phenotype

Genes annotated directly (2):
- BIN2 (Protein kinase superfamily protein): acts upstream of or within, IMP PMID:11553730
- BRI1 (Leucine-rich receptor-like protein kinase family protein): acts upstream of or within, IMP PMID:9298904 | involved in, IEA

GO term: detection of brassinosteroid stimulus
The series of events in which a brassinosteroid stimulus is received by a cell and converted into a molecular signal.
Identifier: GO:0009729
Parent terms: is a detection of hormone stimulus; is a response to brassinosteroid
